C14orf39 (Homo sapiens): relations recorded in MSigDB transcription factor motif sets

C14orf39 has its expression controlled by PDX1; POU6F1.